Carcinoma, Adenoid Cystic
Homo sapiens, miEAA, HMDD precursor

microRNAs (9):
hsa-mir-152 hsa-mir-181a-2 hsa-mir-181d hsa-mir-20a hsa-mir-21 hsa-mir-222 hsa-mir-23b hsa-mir-374c hsa-mir-455
